Organism: Bos taurus
Source: Gene Ontology annotations
Aspect: molecular function
Evidence codes: IEA electronic annotation

Genes annotated directly (1):
- AS3MT: enables, IEA

GO term: arsenite methyltransferase activity
Catalysis of the reaction: S-adenosyl-L-methionine + arsenite = S-adenosyl-L-homocysteine + methylarsonate.
Identifier: GO:0030791
Parent terms: is a S-adenosylmethionine-dependent methyltransferase activity
